Organism: Saccharomyces cerevisiae S288C
Source: Gene Ontology annotations
Aspect: molecular function
Evidence codes: IBA biological aspect of ancestor; IEA electronic annotation; IMP mutant phenotype; RCA reviewed computational analysis

Genes annotated directly (1):
- HIS2: enables, IMP PMID:14190241; IEA; IBA; RCA (part of L-histidine biosynthetic process; occurs in cytosol; has input water; has input L-histidinol phosphate(1-); has output hydrogenphosphate); 1 more

GO term: histidinol-phosphatase activity
Catalysis of the reaction: L-histidinol phosphate + H2O = L-histidinol + phosphate.
Identifier: GO:0004401
Parent terms: is a phosphatase activity
